Organism: Rattus norvegicus
Source: Rat Genome Database, Mammalian Phenotype annotations

Genes whose perturbation gives this phenotype (2):
- Cyp2j4 (cytochrome P450, family 2, subfamily j, polypeptide 4): PMID:29656108
- Mc4r (melanocortin 4 receptor): PMID:21527895

Phenotype: increased white adipose tissue amount
increased quantity of fat-storing cells/tissue
Identifier: MP:0000008
Synonyms: increased WAT amount
Parent terms: is a abnormal white adipose tissue amount
